Organism: Rattus norvegicus
Source: Rat Genome Database disease ontology annotations
Evidence codes: ISO sequence orthology

Genes annotated directly (9):
- Mcm6 (minichromosome maintenance complex component 6): ISO from ClinVar PMID:25741868
- Asxl3 (ASXL transcriptional regulator 3): ISO from ClinVar PMID:25741868
- Dyrk1a (dual specificity tyrosine phosphorylation regulated kinase 1A): ISO from ClinVar PMID:25741868
- Mast3 (microtubule associated serine/threonine kinase 3): ISO from ClinVar PMID:25741868
- Eng (endoglin): ISO from ClinVar PMID:17576681
- H3f3b (H3.3 histone B): ISO from ClinVar PMID:28492532
- Lct (lactase): ISO from ClinVar PMID:25741868
- Grin2b (glutamate ionotropic receptor NMDA type subunit 2B): ISO from ClinVar PMID:25741868
- Nalcn (sodium leak channel, non-selective): ISO from ClinVar PMID:25683120

Genes annotated directly: ISO from ClinVar (5):
Scn2a, Csnk2a1, Adnp, Setbp1, Champ1

Disease: lactose intolerance
A carbohydrate metabolic disorder that is characterized by the impaired ability to digest lactose.
Identifier: DOID:10604
Synonyms: alactasia; Dairy Product Intolerance; Hypolactasia; Lactose Malabsorption; LM - lactose malabsorption; milk sugar intolerance
Parent terms: is a carbohydrate metabolic disorder; is a Malabsorption Syndromes
Child terms with annotated genes: Lactose Intolerance, Adult Type (1)
